Relations of Homo sapiens TCP1 in curated interaction databases, through Pathway Commons

TCP1 interacts with AAR2 (BioGRID) [PMID 28515276]; AARS1 (HPRD) [PMID 16263121]; ABHD17A (BioGRID) [PMID 33961781]; ACE2 (BioGRID) [PMID 36057605, 36584595]; ACO2 (BioGRID) [PMID 27684187]; ACTB (IntAct/BioGRID/HPRD) [PMID 11532003, 14532270, 26496610, 35271311]; ACTC1 (BioGRID) [PMID 30890647]; ACTG1 (BioGRID/HPRD) [PMID 16263121, 35271311]; ACTL6A (IntAct/BioGRID) [PMID 26186194, 28514442, 33961781]; ACTN1 (HPRD) [PMID 16263121]; ACTR1A (BioGRID) [PMID 33961781, 34079125]; ACTR1B (BioGRID) [PMID 33961781]; ACTR2 (IntAct/BioGRID) [PMID 26496610, 34079125]; ACTR3 (BioGRID) [PMID 34079125]; ACTR3B (IntAct/BioGRID) [PMID 28514442, 33961781]; ACTRT1 (BioGRID) [PMID 33961781]; ACTRT2 (BioGRID) [PMID 33961781]; ADSL (BioGRID) [PMID 35831314]; AGBL4 (BioGRID) [PMID 33961781]; AGO1 (IntAct) [PMID 17932509]; AGR2 (BioGRID) [PMID 30575818, 31436131]; AHCY (BioGRID) [PMID 35831314]; AICDA (IntAct) [PMID 22085931]; AIMP2 (BioGRID) [PMID 31792442, 35546148]; AKT1 (IntAct/BioGRID) [PMID 31980649].
TCP1 interacts with ALDH3B1 (BioGRID) [PMID 33961781]; ALDOA (HPRD) [PMID 16263121]; ALKBH3 (BioGRID) [PMID 25944111]; ALKBH8 (IntAct) [PMID 20308323]; AMFR (BioGRID) [PMID 21343306]; ANG (IntAct) [PMID 28777577]; ANGPTL7 (IntAct/BioGRID) [PMID 28514442, 33961781]; ANKRD55 (BioGRID) [PMID 31620119]; ANLN (BioGRID) [PMID 31586073]; ANO7 (BioGRID) [PMID 32176628]; APEX1 (BioGRID) [PMID 19188445, 28986522]; APOBEC3B (BioGRID) [PMID 34004371]; AR (BioGRID) [PMID 32814769]; ARAF (IntAct/BioGRID) [PMID 25852190, 31980649]; ARL2BP (IntAct) [PMID 32814053]; ARL5A (BioGRID) [PMID 35844135]; ARMC6 (IntAct/BioGRID) [PMID 26496610]; ASXL1 (BioGRID) [PMID 36180891]; ASXL2 (BioGRID) [PMID 36180891]; ATF1 (BioGRID) [PMID 25192599]; ATF2 (IntAct/BioGRID) [PMID 22304920]; ATG16L1 (BioGRID) [PMID 30196744, 33961781]; ATP1A1 (BioGRID) [PMID 35681168]; ATP6V1B1 (BioGRID) [PMID 33961781]; ATXN3 (BioGRID) [PMID 30455355].
TCP1 interacts with AURKB (BioGRID) [PMID 31586073]; B4GALT2 (BioGRID) [PMID 33961781]; B9D1 (IntAct/BioGRID) [PMID 26638075]; BAG1 (BioGRID) [PMID 34428256]; BAG5 (BioGRID) [PMID 32850835]; BAP1 (BioGRID) [PMID 35446349]; BBS1 (DIP) [PMID 20080638]; BBS10 (IntAct/DIP) [PMID 20080638, 22500027]; BBS12 (IntAct/DIP) [PMID 20080638]; BBS2 (DIP) [PMID 20080638]; BBS4 (DIP) [PMID 20080638]; BBS5 (DIP) [PMID 20080638]; BBS7 (IntAct/DIP) [PMID 20080638]; BBS9 (DIP) [PMID 20080638]; BCOR (BioGRID) [PMID 26687479]; BIRC3 (BioGRID) [PMID 30948266]; BMI1 (IntAct) [PMID 34316702]; BMX (IntAct/BioGRID) [PMID 31980649]; BRCA1 (BioGRID) [PMID 26831064]; BRD4 (BioGRID) [PMID 31239290, 32416067]; BRD7 (BioGRID) [PMID 30940648]; BRPF3 (IntAct) [PMID 32814053]; BUB3 (IntAct/BioGRID) [PMID 28514442, 33961781]; BYSL (BioGRID) [PMID 35271311]; CAPN10 (BioGRID) [PMID 33961781].
TCP1 interacts with CAPN12 (IntAct/BioGRID) [PMID 30021884]; CAPZB (BioGRID) [PMID 35271311]; CBFA2T2 (IntAct/BioGRID) [PMID 25416956]; CCDC71 (IntAct/BioGRID) [PMID 30021884]; CCDC8 (BioGRID) [PMID 24711643]; CCNC (IntAct) [PMID 19047373]; CCNF (BioGRID) [PMID 36114006]; CCT2 (IntAct/DIP/BioGRID/HPRD) [PMID 7953530, 11532003, 14532270, 16085932, 16097032, 19047373 and 8 more]; CCT3 (IntAct/DIP/BioGRID/HPRD) [PMID 7953530, 11532003, 16085932, 19047373, 20080638, 22863883 and 6 more]; CCT4 (IntAct/DIP/BioGRID/HPRD) [PMID 7953530, 11532003, 16085932, 19047373, 20080638, 22863883 and 5 more]; CCT5 (IntAct/DIP/BioGRID/HPRD) [PMID 7953530, 9250675, 11532003, 16085932, 16097032, 19047373 and 6 more]; CCT6A (IntAct/BioGRID/HPRD) [PMID 11532003, 16085932, 19047373, 22939629, 26344197, 35271311 and 1 more]; CCT6B (BioGRID) [PMID 22939629, 26344197]; CCT7 (IntAct/BioGRID/HPRD) [PMID 7953530, 9250675, 11532003, 16085932, 19047373, 22863883 and 6 more]; CCT8 (IntAct/DIP/BioGRID) [PMID 16085932, 19047373, 20080638, 22939629, 26344197, 30021884 and 2 more]; CDC20 (BioGRID/HPRD) [PMID 12887895, 23443559, 25306918, 26811472]; CDC34 (BioGRID) [PMID 29564676]; CDC5L (IntAct/BioGRID) [PMID 20467437, 21639856]; CDC73 (BioGRID) [PMID 27462432]; CDK1 (IntAct/BioGRID) [PMID 26496610]; CDK18 (IntAct/BioGRID) [PMID 32707033]; CDK19 (IntAct) [PMID 19047373]; CDK2 (BioGRID) [PMID 21319273]; CDK5 (IntAct/BioGRID) [PMID 23455922, 32707033]; CDK8 (IntAct) [PMID 19047373].
TCP1 interacts with CELA2B (BioGRID) [PMID 33961781]; CEP63 (IntAct) [PMID 35709258]; CERCAM (BioGRID) [PMID 33961781]; CETN2 (IntAct/BioGRID) [PMID 26638075]; CFAP52 (BioGRID) [PMID 15967112]; CFTR (IntAct) [PMID 22038833, 29924966, 36012204]; CIAO1 (BioGRID) [PMID 37689310]; CIT (BioGRID) [PMID 31586073]; COLGALT1 (BioGRID) [PMID 35831314]; COP1 (BioGRID) [PMID 16497536, 33961781]; COPA (BioGRID) [PMID 22863883]; COPG1 (BioGRID) [PMID 22863883]; COPS5 (IntAct/BioGRID) [PMID 21145461]; CRBN (BioGRID) [PMID 26990986]; CREB1 (BioGRID) [PMID 35831314]; CRY1 (BioGRID) [PMID 25756610]; CTNNB1 (BioGRID) [PMID 27684187]; CTTNBP2 (IntAct/BioGRID) [PMID 18782753]; CUL3 (IntAct/BioGRID) [PMID 21145461, 35563538]; CUL7 (BioGRID) [PMID 24711643]; CXCR2 (IntAct) [PMID 21876773]; CYLD (BioGRID) [PMID 27591049, 31067453]; DAZ2 (BioGRID) [PMID 33961781]; DCAF10 (IntAct/BioGRID) [PMID 28514442]; DCAF11 (IntAct/BioGRID) [PMID 28514442, 33961781, 37689310].
TCP1 interacts with DCAF13 (BioGRID) [PMID 37689310]; DCAF4 (BioGRID) [PMID 33961781]; DCAF4L1 (BioGRID) [PMID 33961781]; DCAF4L2 (BioGRID) [PMID 33961781]; DCAF5 (IntAct/BioGRID) [PMID 26186194, 28514442, 33961781]; DCAF6 (BioGRID) [PMID 37689310]; DCAF7 (IntAct/BioGRID) [PMID 25342745, 27705803, 28514442, 33961781, 35016035, 37689310]; DCAF8 (IntAct/BioGRID) [PMID 28514442, 33961781]; DCAF8L2 (BioGRID) [PMID 33961781]; DCTN5 (BioGRID) [PMID 33961781]; DDB2 (IntAct/BioGRID) [PMID 26496610]; DDRGK1 (BioGRID) [PMID 32807901]; DDX39B (BioGRID) [PMID 35973989]; DDX5 (BioGRID) [PMID 35831314]; DERL1 (BioGRID) [PMID 28137758]; DHFR2 (BioGRID) [PMID 34079125]; DIPK2A (IntAct) [PMID 29666759]; DNAAF10 (BioGRID) [PMID 28561026]; DNAI2 (IntAct/BioGRID) [PMID 28514442, 33961781]; DNAJA2 (BioGRID) [PMID 26344197]; DOCK5 (IntAct) [PMID 19156129]; DTL (BioGRID) [PMID 37689310]; DUX4 (IntAct/BioGRID) [PMID 26816005]; DUX4L9 (IntAct/BioGRID) [PMID 26816005]; DVL2 (BioGRID) [PMID 36398662].
TCP1 interacts with DYNC1I1 (BioGRID) [PMID 28718761]; DYNC1I2 (BioGRID) [PMID 34079125]; DYNC2I2 (IntAct/BioGRID) [PMID 28514442, 33961781]; E2F4 (BioGRID) [PMID 35253629]; EEA1 (IntAct) [PMID 24846140]; EEF1AKMT3 (BioGRID) [PMID 23349634]; EEF2 (HPRD) [PMID 16263121]; EFL1 (BioGRID) [PMID 35831314]; EFTUD2 (BioGRID) [PMID 28515276]; EGFR (BioGRID) [PMID 28065597]; EGLN3 (BioGRID) [PMID 26972000]; EHMT2 (IntAct/BioGRID) [PMID 27705803]; EIF3H (BioGRID/HPRD) [PMID 16263121, 35831314]; EIF3M (HPRD) [PMID 16263121]; EIF6 (BioGRID) [PMID 34079125]; EIPR1 (IntAct/BioGRID) [PMID 26186194, 28514442, 33961781]; EMC4 (BioGRID) [PMID 27342126]; EPB41L4A (BioGRID) [PMID 33961781]; EPRS1 (BioGRID) [PMID 22939629, 35831314]; ERCC8 (BioGRID) [PMID 29531219, 34581821, 37689310]; ERLIN2 (IntAct/BioGRID) [PMID 21343306]; ESR2 (IntAct/BioGRID) [PMID 25604459, 29509190]; EZH2 (BioGRID) [PMID 36517590]; F12 (BioGRID) [PMID 33961781]; FAF1 (BioGRID) [PMID 28443643].
TCP1 interacts with FAM20C (BioGRID) [PMID 32149426]; FAM83F (BioGRID) [PMID 33961781]; FAM86B2 (BioGRID) [PMID 23349634]; FANCA (BioGRID) [PMID 14499622]; FASN (HPRD) [PMID 16263121]; FBXO25 (BioGRID) [PMID 20473970]; FBXO43 (BioGRID) [PMID 34645483]; FBXO46 (BioGRID) [PMID 23658844]; FBXO6 (BioGRID) [PMID 22268729]; FBXO7 (BioGRID) [PMID 27503909]; FBXW4 (IntAct/BioGRID) [PMID 23658844, 26186194, 28514442, 33961781]; FBXW5 (BioGRID) [PMID 33961781, 37689310]; FBXW7 (BioGRID) [PMID 33658012]; FBXW8 (BioGRID) [PMID 21946088]; FBXW9 (BioGRID) [PMID 33961781]; FGD5 (BioGRID) [PMID 33762435]; FGF11 (BioGRID) [PMID 28027390]; FGR (IntAct/BioGRID) [PMID 31980649]; FLNA (HPRD) [PMID 16263121]; FN1 (BioGRID) [PMID 19738201]; FNDC11 (BioGRID) [PMID 33961781]; FOLH1B (BioGRID) [PMID 33961781]; FOLR1 (BioGRID) [PMID 34185411]; FRAS1 (IntAct/BioGRID) [PMID 30021884]; FUS (BioGRID) [PMID 25192599].
TCP1 interacts with FYCO1 (IntAct/BioGRID) [PMID 26186194, 28514442, 33961781]; FYN (IntAct/BioGRID) [PMID 32707033]; G3BP1 (BioGRID) [PMID 26777405]; GABARAP (IntAct/BioGRID) [PMID 20562859, 35366418]; GABARAPL1 (IntAct) [PMID 20562859]; GABARAPL2 (IntAct) [PMID 20562859]; GAN (BioGRID) [PMID 26460568]; GANAB (IntAct/BioGRID) [PMID 28514442, 33961781]; GAPDH (HPRD) [PMID 16263121]; GART (BioGRID) [PMID 35831314]; GBA1 (IntAct/DIP/BioGRID) [PMID 21098288, 22160715]; GCN1 (IntAct) [PMID 19047373]; GNAI2 (HPRD) [PMID 16263121]; GNB1 (IntAct/BioGRID) [PMID 26496610, 33961781]; GNB2 (IntAct/BioGRID) [PMID 28514442, 33961781, 37689310]; GNB5 (BioGRID) [PMID 26186194]; GPN1 (BioGRID) [PMID 17643375]; GPR37 (BioGRID) [PMID 14532270]; GRB2 (BioGRID) [PMID 19380743]; GRWD1 (BioGRID) [PMID 29991511, 37689310]; GSK3B (BioGRID) [PMID 30711629]; GTF2I (BioGRID) [PMID 26344197]; HAPSTR1 (BioGRID) [PMID 35776542]; HCFC2 (IntAct/BioGRID) [PMID 28514442, 33961781]; HDAC1 (IntAct/BioGRID) [PMID 20585571, 26496610, 28514442, 31980649, 33961781, 35271311].
TCP1 interacts with HDAC2 (BioGRID) [PMID 30737378, 35271311]; HDAC3 (IntAct/BioGRID) [PMID 12502735, 23752268]; HDAC5 (BioGRID) [PMID 21081666]; HDAC6 (BioGRID) [PMID 23703321, 35676659]; HDLBP (BioGRID) [PMID 36244648]; HECTD3 (BioGRID) [PMID 33961781]; HEXA (BioGRID) [PMID 35831314]; HEXIM1 (BioGRID) [PMID 29845934]; HMGN5 (BioGRID) [PMID 35271311]; HNF4A (BIND) [PMID 14988562]; HNRNPA3 (BioGRID) [PMID 35831314]; HNRNPM (BioGRID) [PMID 35831314]; HOOK1 (BioGRID) [PMID 28718761]; HPR (BioGRID) [PMID 33961781]; HSP90AA1 (BioGRID) [PMID 16263121]; HSP90AB1 (IntAct/BioGRID/HPRD) [PMID 16263121]; HSPA1A (HPRD) [PMID 16263121]; HSPA1B (HPRD) [PMID 16263121]; HSPA4 (BioGRID) [PMID 14532270]; HSPA8 (BioGRID) [PMID 27684187, 32687490]; HSPH1 (HPRD) [PMID 16263121]; HTRA3 (IntAct) [PMID 29477555]; HTRA4 (IntAct/BioGRID) [PMID 31470122]; HTT (IntAct) [PMID 32814053]; HUWE1 (BioGRID) [PMID 25147182].
TCP1 interacts with IARS2 (HPRD) [PMID 16263121]; IFI16 (BioGRID) [PMID 31665637]; IGBP1 (IntAct/BioGRID) [PMID 16085932, 26496610]; IKBKE (IntAct/BioGRID) [PMID 25852190]; ILK (IntAct/BioGRID) [PMID 23455922, 25852190, 26496610, 32707033]; IRAK1 (IntAct/BioGRID) [PMID 25852190]; IRF7 (IntAct/BioGRID) [PMID 30833792]; ISG15 (BioGRID) [PMID 33024031]; ITFG1 (BioGRID) [PMID 25437307]; ITGA4 (BioGRID) [PMID 22623428]; ITLN1 (BioGRID) [PMID 33961781]; JAK3 (IntAct/BioGRID) [PMID 25852190, 26496610]; JMJD4 (IntAct/BioGRID) [PMID 24981860]; JUN (IntAct) [PMID 25609649]; KAT6A (BioGRID) [PMID 36180891]; KATNB1 (BioGRID) [PMID 37689310]; KBTBD4 (IntAct/BioGRID) [PMID 28514442, 33961781]; KCTD9 (BioGRID) [PMID 36055981]; KDF1 (BioGRID) [PMID 32239614]; KDM4B (IntAct/BioGRID) [PMID 28514442, 33961781]; KIF14 (BioGRID) [PMID 31586073]; KIF21A (IntAct/BioGRID) [PMID 26496610]; KLHDC8A (IntAct/BioGRID) [PMID 28514442, 33961781]; KLHL33 (IntAct/BioGRID) [PMID 28514442, 33961781]; KLHL8 (BioGRID) [PMID 33961781].
TCP1 interacts with KPNA5 (IntAct) [PMID 25158218]; KRAS (IntAct) [PMID 30194290]; L1TD1 (IntAct) [PMID 25702638]; L3MBTL2 (IntAct/BioGRID) [PMID 27705803]; LARP7 (BioGRID) [PMID 29845934]; LCK (IntAct/BioGRID) [PMID 31980649]; LDHA (HPRD) [PMID 16263121]; LFNG (BioGRID) [PMID 33961781]; LGALS3BP (BioGRID) [PMID 23443559]; LILRA5 (BioGRID) [PMID 33961781]; LONP1 (BioGRID) [PMID 35831314]; LOXL2 (BioGRID) [PMID 31409639]; LOXL4 (BioGRID) [PMID 33961781]; LRRC10 (BioGRID) [PMID 33961781]; LRRC8E (BioGRID) [PMID 33961781]; LRRK1 (IntAct/BioGRID) [PMID 32707033]; LRRK2 (IntAct) [PMID 31046837]; M6PR (IntAct) [PMID 24846140]; MAP1B (BioGRID) [PMID 35777956]; MAP1LC3A (IntAct/BioGRID) [PMID 20562859, 35366418]; MAP1LC3B (IntAct/BioGRID) [PMID 20562859, 35366418]; MAP1LC3C (BioGRID) [PMID 35366418]; MAP2K5 (IntAct/BioGRID) [PMID 31980649]; MAP3K1 (IntAct) [PMID 14743216]; MAP3K3 (IntAct/BioGRID) [PMID 14743216, 32707033].
TCP1 interacts with MAP4K1 (IntAct/BioGRID) [PMID 32707033]; MAPK4 (IntAct/BioGRID) [PMID 32707033]; MAPK6 (IntAct/BioGRID) [PMID 26972000]; MAPK8 (IntAct/BioGRID) [PMID 25852190]; MAPT (IntAct) [PMID 26269332, 35063084]; MCM2 (BioGRID) [PMID 25963833]; MDH1 (HPRD) [PMID 16263121]; MECOM (BioGRID) [PMID 30462309]; MED12 (IntAct) [PMID 19047373]; MED13 (IntAct) [PMID 19047373]; MED14 (IntAct) [PMID 19047373]; MED24 (IntAct) [PMID 19047373]; MEPCE (BioGRID) [PMID 29845934]; METTL14 (IntAct/BioGRID) [PMID 29507755]; METTL18 (BioGRID) [PMID 23349634]; METTL3 (IntAct/BioGRID) [PMID 29507755]; MKI67 (IntAct/BioGRID) [PMID 26949251]; MKKS (IntAct/DIP) [PMID 20080638, 22500027]; MKS1 (IntAct/BioGRID) [PMID 26638075]; MLST8 (BioGRID) [PMID 33961781]; MMACHC (BioGRID) [PMID 33961781]; MOB4 (IntAct/BioGRID) [PMID 18782753]; MPPED1 (BioGRID) [PMID 33961781]; MTHFD1 (HPRD) [PMID 16263121]; MYC (IntAct/BioGRID) [PMID 17314511, 29467282, 35013218, 36424410].
TCP1 interacts with MYCN (BioGRID) [PMID 35013218]; MYG1 (HPRD) [PMID 16263121]; MYH7B (BioGRID) [PMID 33961781]; MYH9 (HPRD) [PMID 16263121]; NAA40 (BioGRID) [PMID 33916271]; NANS (HPRD) [PMID 16263121]; NDN (BioGRID) [PMID 32529326]; NEDD1 (IntAct/BioGRID) [PMID 23443559, 26496610]; NEK4 (BioGRID) [PMID 25798074]; NFATC2 (BioGRID) [PMID 27637333]; NFKB1 (IntAct) [PMID 25609649]; NIPSNAP1 (IntAct/BioGRID) [PMID 26496610]; NME1 (IntAct/BioGRID) [PMID 31980649]; NOD2 (IntAct/BioGRID) [PMID 30833792]; NOS2 (BioGRID) [PMID 23438482]; NPAS4 (IntAct/BioGRID) [PMID 30021884]; NPM1 (BioGRID) [PMID 23402259]; NR2C2 (BioGRID) [PMID 30463901]; NR4A1 (BioGRID) [PMID 33087562]; NRAS (IntAct/BioGRID) [PMID 30194290]; NSMAF (IntAct/BioGRID) [PMID 26496610]; NTRK1 (BioGRID) [PMID 25921289]; NUMA1 (HPRD) [PMID 16263121]; NUP43 (BioGRID) [PMID 24927568, 26912792]; OBSL1 (BioGRID) [PMID 24711643].
TCP1 interacts with ODF1 (IntAct/BioGRID) [PMID 28514442, 33961781]; OGT (BioGRID) [PMID 32994395]; OLR1 (IntAct) [PMID 24846140]; PABPC1 (BioGRID) [PMID 35831314]; PACRG (BioGRID) [PMID 14532270]; PAGE4 (BioGRID) [PMID 32698014]; PAK4 (IntAct) [PMID 29100370]; PAN2 (BioGRID) [PMID 23398456]; PCBP1 (BioGRID) [PMID 35102251]; PCDH7 (BioGRID) [PMID 36762613]; PCGF5 (IntAct/BioGRID) [PMID 27705803]; PCGF6 (IntAct/BioGRID) [PMID 27705803]; PCK1 (BioGRID) [PMID 21726808]; PDCL (BIND/HPRD) [PMID 12060742]; PDCL3 (BioGRID) [PMID 33961781, 35271311]; PDK1 (IntAct/BioGRID) [PMID 32707033]; PDK3 (IntAct/BioGRID) [PMID 26496610, 32707033]; PDK4 (IntAct/BioGRID) [PMID 32707033]; PEX14 (IntAct/BioGRID) [PMID 21525035]; PEX7 (IntAct/BioGRID) [PMID 26186194, 28514442, 33961781]; PGAM4 (BioGRID) [PMID 33961781]; PGK1 (HPRD) [PMID 16263121]; PHB1 (BioGRID) [PMID 27025967]; PHOSPHO1 (IntAct/BioGRID) [PMID 28330616]; PI4K2B (IntAct/BioGRID) [PMID 30833792].
TCP1 interacts with PIAS1 (BioGRID) [PMID 34537242]; PIH1D1 (BioGRID) [PMID 28515276]; PIK3R4 (IntAct/BioGRID) [PMID 32707033]; PIK3R6 (IntAct/BioGRID) [PMID 30021884]; PINK1 (BioGRID) [PMID 31300519]; PKDCC (IntAct/BioGRID) [PMID 32707033]; PKM (HPRD) [PMID 16263121]; PLA2G15 (BioGRID) [PMID 33961781]; PLAC8L1 (BioGRID) [PMID 33961781]; PLBD1 (BioGRID) [PMID 33961781]; PLEKHA4 (BioGRID) [PMID 31091453]; PLS3 (BioGRID) [PMID 35831314]; PNPLA1 (BioGRID) [PMID 33961781]; PNPLA5 (BioGRID) [PMID 33961781]; POC1A (IntAct/BioGRID) [PMID 26186194, 26638075, 28514442]; POC1B (BioGRID) [PMID 37689310]; POLD1 (BioGRID) [PMID 27684187]; POLR2C (BioGRID) [PMID 34079125]; POU5F1 (BioGRID) [PMID 26687479]; PPARG (BioGRID) [PMID 30699358]; PPIA (BioGRID) [PMID 25678563]; PPM1J (IntAct/BioGRID) [PMID 27880917]; PPM1M (BioGRID) [PMID 33961781]; PPP1R15A (IntAct) [PMID 29109149]; PPP2CA (IntAct/BioGRID) [PMID 18782753, 19156129, 26496610, 35271311].
TCP1 interacts with PPP2CB (IntAct/BioGRID) [PMID 18782753, 19156129, 26496610]; PPP2R2A (BioGRID) [PMID 19156129]; PPP2R2B (IntAct/BioGRID) [PMID 19156129, 28330616]; PPP2R2C (IntAct/BioGRID) [PMID 18782753, 19156129, 26186194, 28330616, 28514442, 33961781]; PPP2R2D (IntAct/BioGRID) [PMID 19156129, 28330616]; PPP4C (IntAct/BioGRID) [PMID 16085932, 18715871, 19156129, 22863883, 26496610, 33961781]; PPP6C (IntAct/BioGRID) [PMID 28330616]; PPT1 (BioGRID) [PMID 26217791]; PRDX2 (BioGRID) [PMID 33961781]; PRKACG (IntAct/BioGRID) [PMID 32707033]; PRKAG3 (IntAct/BioGRID) [PMID 32707033]; PRKDC (IntAct/HPRD) [PMID 16263121, 19047373]; PRKN (IntAct/BioGRID) [PMID 14532270, 24244333, 25959826, 32929329, 35256949, 35509820]; PRMT1 (BioGRID) [PMID 34728620]; PRPF4 (IntAct/BioGRID) [PMID 26496610]; PRPF8 (BioGRID) [PMID 28515276]; PRRC2C (BioGRID) [PMID 35831314]; PSAT1 (HPRD) [PMID 16263121]; PSMA4 (BioGRID) [PMID 35831314]; PSMB5 (HPRD) [PMID 16263121]; PSMB8 (BioGRID) [PMID 33961781]; PSMD14 (BioGRID) [PMID 30745168, 35530310]; PSME1 (BioGRID) [PMID 35831314]; PTEN (BioGRID) [PMID 31685992]; PTK6 (IntAct/BioGRID) [PMID 25852190, 31980649].
TCP1 interacts with PTPA (IntAct/BioGRID) [PMID 19156129]; PTPRR (IntAct/BioGRID) [PMID 31980649]; QKI (BioGRID) [PMID 25852190]; RAD18 (BioGRID) [PMID 27377895]; RAF1 (IntAct/BioGRID) [PMID 31980649, 36244648, 37045861]; RAP2C (IntAct/BioGRID) [PMID 28514442, 33961781]; RAPSN (BioGRID) [PMID 33961781]; RARA (BioGRID) [PMID 23402259]; RASL10B (BioGRID) [PMID 33961781]; RBBP7 (BioGRID) [PMID 37689310]; RBM39 (BioGRID) [PMID 28302793]; RC3H2 (BioGRID) [PMID 30209976]; RDX (BioGRID) [PMID 35831314]; RECQL4 (BioGRID) [PMID 29229926]; RELA (IntAct) [PMID 14743216]; RFWD3 (IntAct/BioGRID) [PMID 26496610]; RICTOR (BioGRID) [PMID 35973513]; RIN3 (IntAct/BioGRID) [PMID 32552912]; RIOK1 (BioGRID) [PMID 21081503]; RNF123 (BioGRID) [PMID 29676528]; RNF181 (BioGRID) [PMID 29511261]; RNF31 (BioGRID) [PMID 27545878]; RPAP2 (BioGRID) [PMID 17643375]; RPL5 (HPRD) [PMID 16263121]; RPL7 (HPRD) [PMID 16263121].
TCP1 interacts with RPLP0 (HPRD) [PMID 16263121]; RPN1 (BioGRID) [PMID 26344197]; RPS20 (BioGRID) [PMID 22939629]; RPS3 (BioGRID) [PMID 22939629]; RPS3A (HPRD) [PMID 16263121]; RPS4X (HPRD) [PMID 16263121]; RPS6 (HPRD) [PMID 16263121]; RPS6KB2 (BioGRID) [PMID 25324306]; RPSA (BioGRID/HPRD) [PMID 16263121, 22939629]; RPTOR (BioGRID) [PMID 25940091]; RUFY1 (BioGRID) [PMID 36282215]; RYBP (IntAct) [PMID 34316702]; SAMM50 (BioGRID) [PMID 32877691]; SAR1B (BioGRID) [PMID 35271311]; SCN4A (IntAct/BioGRID) [PMID 30021884]; SDHAP2 (BioGRID) [PMID 33961781]; SEC31B (IntAct/BioGRID) [PMID 26186194, 28514442, 33961781]; SEPTIN10 (BioGRID) [PMID 34079125]; SEPTIN12 (BioGRID) [PMID 33961781]; SERF2 (HPRD) [PMID 16263121]; SGK2 (IntAct/BioGRID) [PMID 25852190]; SH3BP4 (IntAct/BioGRID) [PMID 18654987]; SIK3 (IntAct/BioGRID) [PMID 32707033]; SIRT6 (BioGRID) [PMID 24169447]; SKI (BioGRID) [PMID 25670202].
TCP1 interacts with SKIC8 (BioGRID) [PMID 33961781, 37689310]; SLC16A11 (IntAct) [PMID 28666119]; SLC25A1 (BioGRID) [PMID 27684187]; SLC25A48 (BioGRID) [PMID 33961781]; SLC26A4-AS1 (BioGRID) [PMID 32939012]; SLFN11 (BioGRID) [PMID 33863777]; SMAD3 (IntAct/BioGRID) [PMID 18729074]; SMAP2 (BioGRID) [PMID 29395067]; SMURF1 (BioGRID) [PMID 23184937]; SNAI1 (BioGRID) [PMID 29331416]; SNRNP40 (BioGRID) [PMID 37689310]; SNW1 (IntAct/BioGRID) [PMID 20467437, 21639856]; SOCS1 (IntAct/BioGRID) [PMID 31980649]; SOX2 (BioGRID) [PMID 34732716]; SP3 (BioGRID) [PMID 35831314]; SPDL1 (BioGRID) [PMID 30258100]; SPINT3 (HPRD) [PMID 11532003]; SPRTN (BioGRID) [PMID 33567341]; SPTAN1 (HPRD) [PMID 16263121]; SQSTM1 (BioGRID) [PMID 33545068]; SSB (BioGRID) [PMID 35831314]; SSR1 (BioGRID) [PMID 22939629]; STAU1 (BioGRID) [PMID 23125841]; STIP1 (BioGRID) [PMID 33239621]; STK24 (IntAct/BioGRID) [PMID 18782753].
TCP1 interacts with STK25 (IntAct/BioGRID) [PMID 18782753]; STK32A (IntAct/BioGRID) [PMID 32707033]; STK4 (IntAct) [PMID 23386615]; STRADB (IntAct/BioGRID) [PMID 32707033, 33961781]; STRN (IntAct/BioGRID) [PMID 18782753, 24366813, 26496610]; STRN3 (IntAct/BioGRID) [PMID 18782753, 24366813, 26496610]; STRN4 (IntAct) [PMID 18782753]; SUMO2 (BioGRID) [PMID 32786267]; SUV39H1 (IntAct/BioGRID) [PMID 27705803]; SUV39H2 (IntAct/BioGRID) [PMID 27705803]; SWSAP1 (IntAct) [PMID 31665741]; TAF1C (BioGRID) [PMID 33961781]; TBCB (BioGRID) [PMID 35831314]; TBK1 (IntAct) [PMID 14743216]; TBL1Y (IntAct/BioGRID) [PMID 28514442, 33961781]; TFCP2 (BioGRID) [PMID 31501420]; THOC3 (IntAct/BioGRID) [PMID 28514442, 33961781]; TLE2 (BioGRID) [PMID 33961781]; TLN1 (BioGRID) [PMID 35831314]; TMPO (BioGRID) [PMID 28902428]; TNFRSF1B (IntAct) [PMID 14743216]; TNIP2 (BioGRID) [PMID 27609421]; TNK2 (IntAct/BioGRID) [PMID 31980649]; TOR1AIP2 (BioGRID) [PMID 37689310]; TP53 (IntAct/BioGRID) [PMID 22653443, 23443559, 25144556, 35140242].
TCP1 interacts with TPM3 (HPRD) [PMID 16263121]; TRAF3IP3 (IntAct/BioGRID) [PMID 18782753]; TRIB3 (IntAct/BioGRID) [PMID 32707033]; TRIM28 (BioGRID) [PMID 29955894]; TRIM37 (BioGRID) [PMID 33194618]; TRIM67 (BioGRID) [PMID 36215168]; TRIM68 (BioGRID) [PMID 33961781]; TRIP4 (BioGRID) [PMID 27684187]; TSSK3 (IntAct/BioGRID) [PMID 32707033]; TSSK6 (IntAct/BioGRID) [PMID 25852190, 32707033]; TTC27 (BioGRID) [PMID 26472760]; TTC8 (DIP) [PMID 20080638]; TTLL1 (IntAct/BioGRID) [PMID 30021884]; TTLL3 (IntAct/BioGRID) [PMID 26186194, 28514442, 33961781]; TTLL9 (IntAct/BioGRID) [PMID 28514442, 33961781]; TUBA1A (IntAct/BioGRID) [PMID 27291054, 29568061, 34079125]; TUBA1B (IntAct/BioGRID/HPRD) [PMID 11532003, 28514442, 33961781, 35271311]; TUBA1C (IntAct/BioGRID) [PMID 26496610]; TUBA4A (BioGRID/HPRD) [PMID 9885248, 33961781, 34079125]; TUBA8 (HPRD) [PMID 9885248]; TUBAL3 (BioGRID) [PMID 26186194, 33961781]; TUBB (BioGRID/HPRD) [PMID 11532003, 33961781]; TUBB1 (BioGRID) [PMID 33961781]; TUBB3 (IntAct/BioGRID) [PMID 27291054, 33961781]; TUBB4A (BioGRID) [PMID 33961781].
TCP1 interacts with TUBB4B (BioGRID) [PMID 35271311]; TUBB6 (BioGRID) [PMID 33961781]; TUBG1 (IntAct/BioGRID) [PMID 23443559, 26496610, 29568061]; TUBG2 (IntAct/BioGRID) [PMID 28514442, 33961781]; TXNDC9 (IntAct/BioGRID) [PMID 28514442]; TYK2 (IntAct/BioGRID) [PMID 25852190]; UBA1 (HPRD) [PMID 16263121]; UBASH3B (BioGRID) [PMID 19380743]; UBC (BioGRID) [PMID 27182664]; UBE2M (BioGRID) [PMID 28581483]; UBL3 (BioGRID) [PMID 35411049]; UBQLN2 (BioGRID) [PMID 30442662]; UBR5 (BioGRID) [PMID 33777788]; UFL1 (BioGRID) [PMID 32807901]; ULK3 (IntAct/BioGRID) [PMID 32707033]; UNC93B1 (IntAct/BioGRID) [PMID 30833792]; UNK (BioGRID) [PMID 25737280]; UQCRC2 (BioGRID) [PMID 26344197]; USP11 (BioGRID) [PMID 33567341]; USP22 (BioGRID) [PMID 35449157]; USP53 (BioGRID) [PMID 35654790]; USP9X (BioGRID) [PMID 22863883]; VCAM1 (IntAct/BioGRID) [PMID 19738201, 22623428]; VCP (BioGRID) [PMID 23383273]; VHL (BioGRID) [PMID 14636579, 17339318, 21942715, 23318261, 33137104].
TCP1 interacts with VIRMA (BioGRID) [PMID 29507755]; VRK2 (BioGRID) [PMID 24298020]; VRK3 (BioGRID) [PMID 28927264]; WDR37 (IntAct/BioGRID) [PMID 26186194, 28514442, 33961781]; WDR5 (IntAct/BioGRID) [PMID 27705803, 33022573, 35831314, 37689310]; WDR53 (BioGRID) [PMID 37689310]; WDR59 (BioGRID) [PMID 37689310]; WDR5B (IntAct/BioGRID) [PMID 28514442, 33961781]; WDR76 (BioGRID) [PMID 31353912]; WDR77 (IntAct/BioGRID) [PMID 28514442, 33961781]; WDR82 (BioGRID) [PMID 20516061, 37689310]; WDR83 (IntAct/BioGRID) [PMID 26186194, 28514442, 33961781]; WDR86 (IntAct/BioGRID) [PMID 28514442, 33961781]; WDTC1 (IntAct/BioGRID) [PMID 28514442, 33961781, 37689310]; WRAP53 (IntAct/BioGRID) [PMID 25467444, 26496610, 33961781]; XPO1 (HPRD) [PMID 16263121]; XRCC3 (IntAct/BioGRID) [PMID 26496610]; YAP1 (BioGRID) [PMID 31501420]; YES1 (IntAct/BioGRID) [PMID 31980649]; YWHAQ (BioGRID) [PMID 15161933]; YWHAZ (IntAct) [PMID 15161933]; ZBTB18 (IntAct/BioGRID) [PMID 35800763, 36414381]; ZBTB2 (BioGRID) [PMID 33301849]; ZEB1 (BioGRID) [PMID 34462429]; ZFYVE21 (BioGRID) [PMID 20890123].
TCP1 interacts with ZNF598 (BioGRID) [PMID 28685749]; ZNF746 (BioGRID) [PMID 25315684]; ZRANB1 (BioGRID) [PMID 35944360].
TCP1 is in a complex with BBS10 (CORUM) [PMID 20080638]; BBS12 (CORUM) [PMID 20080638]; BBS7 (CORUM) [PMID 20080638]; CCT2 (IntAct/CORUM) [PMID 9250675, 14681455, 20080638, 22133715, 25936650]; CCT3 (IntAct/CORUM) [PMID 9250675, 14681455, 20080638, 22133715, 25936650]; CCT4 (IntAct/CORUM) [PMID 9250675, 14681455, 20080638, 22133715, 25936650]; CCT5 (IntAct/CORUM) [PMID 9250675, 14681455, 20080638, 22133715, 25936650]; CCT6A (IntAct/CORUM) [PMID 9250675, 14681455, 22133715, 25936650]; CCT7 (IntAct/CORUM) [PMID 9250675, 14681455, 22133715, 25936650]; CCT8 (IntAct/CORUM) [PMID 9250675, 14681455, 20080638, 22133715, 25936650]; MKKS (CORUM) [PMID 20080638].